GO0001957 intramembranous ossification
Mus musculus, miEAA, miRWalk GO mature

microRNAs (3):
mmu-miR-29a-3p, mmu-miR-124-3p, mmu-miR-29b-3p
